Organism: Rattus norvegicus
Source: miEAA, GO Annotations indirect mature

microRNAs (6):
rno-miR-24-3p rno-miR-298-5p rno-miR-29a-3p rno-miR-29b-3p rno-miR-29c-3p rno-miR-497-5p

microRNA set: ATP-dependent protein binding (GO:0043008)
